synaptic vesicle budding from endosome
Rattus norvegicus, Gene Ontology annotations

Budding of synaptic vesicles during the formation of constitutive recycling vesicles from early endosomes.

Identifier: GO:0016182
Synonyms: synaptic vesicle budding involved in synaptic vesicle exocytosis
Parent terms: is a intracellular transport; is a synaptic vesicle budding; is a vesicle-mediated transport in synapse; part of synaptic vesicle recycling via endosome
Aspect: biological process
Evidence codes: IBA biological aspect of ancestor; IDA direct assay; IEA electronic annotation; IMP mutant phenotype; ISO sequence orthology

Genes annotated directly (4):
- Ap1g1 (adaptor related protein complex 1 subunit gamma 1): involved in, IDA (occurs in cerebellum) PMID:22539861; IMP (occurs in cerebellum) PMID:22539861
- Ap1s2 (adaptor related protein complex 1 subunit sigma 2): involved in, ISO
- Ap3d1 (adaptor related protein complex 3 subunit delta 1): involved in, IDA (occurs in cerebellum) PMID:22539861; IMP (occurs in cerebellum) PMID:22539861; IBA; IEA; 1 more
- Btbd8 (BTB domain containing 8): involved in, IEA; ISO
